Organism: Homo sapiens
Source: Rat Genome Database disease ontology annotations
Evidence codes: EXP inferred from experiment; IAGP association of genotype and phenotype; IDA direct assay; IEP expression pattern; IMP mutant phenotype; ISO sequence orthology

Genes annotated directly (72):
- ANGPT2 (angiopoietin 2): severity, IEP PMID:24959006
- OTC (ornithine transcarbamylase): ISO PMID:19101528
- TLR2 (toll like receptor 2): ISO PMID:16628628 | treatment, ISO PMID:30353422
- MIR122 (microRNA 122): ISO PMID:28987423
- MIR155 (microRNA 155): IEP PMID:31090940; ISO PMID:28492308 | ameliorates, ISO PMID:31090940
- CYP3A4 (cytochrome P450 family 3 subfamily A member 4): IDA PMID:9927612
- AKT1 (AKT serine/threonine kinase 1): treatment, ISO PMID:35926779
- FAS (Fas cell surface death receptor): IEP PMID:26429926
- HAMP (hepcidin antimicrobial peptide): ISO PMID:16433737
- C6 (complement C6): resistance, ISO PMID:15351314
- IL6 (interleukin 6): sexual dimorphism, ISO PMID:12878926 | treatment, ISO PMID:27576501; ISO PMID:31116255
- BHMT (betaine--homocysteine S-methyltransferase): ISO PMID:25684186
- CXCL5 (C-X-C motif chemokine ligand 5): ISO PMID:10498645
- PLAUR (plasminogen activator, urokinase receptor): IEP PMID:22098627
- CTLA4 (cytotoxic T-lymphocyte associated protein 4): susceptibility, IAGP PMID:15208156
- HFE (homeostatic iron regulator): ISO PMID:18599584
- NFE2L2 (NFE2 like bZIP transcription factor 2): severity, IAGP PMID:31340446 | treatment, ISO PMID:31906014
- VEGFA (vascular endothelial growth factor A): IEP PMID:24959006
- IGF2 (insulin like growth factor 2): ISO PMID:18505416
- CPS1 (carbamoyl-phosphate synthase 1): ISO PMID:25684186
- CEBPA (CCAAT enhancer binding protein alpha): ISO PMID:16433737
- GSTT1 (glutathione S-transferase theta 1): IAGP PMID:15932176; IAGP PMID:26937962
- TLR3 (toll like receptor 3): treatment, ISO PMID:23023014; ISO PMID:30870678
- PNPLA3 (patatin like domain 3, 1-acylglycerol-3-phosphate O-acyltransferase): EXP from CTD PMID:19946271
- MIF (macrophage migration inhibitory factor): ISO PMID:11798463
- PSMD14 (proteasome 26S subunit, non-ATPase 14): ISO PMID:19609968
- LPL (lipoprotein lipase): treatment, ISO PMID:28442378
- TNF (tumor necrosis factor): ISO PMID:12878926; ISO PMID:7556590 | treatment, ISO PMID:15670576; ISO PMID:31116255; ISO PMID:9397994
- MYC (MYC proto-oncogene, bHLH transcription factor): disease progression, IEP PMID:26576483 | severity, ISO PMID:26576483
- CXCL2 (C-X-C motif chemokine ligand 2): ISO PMID:10498645
- KEAP1 (kelch like ECH associated protein 1): IEP PMID:22459801
- ALDH2 (aldehyde dehydrogenase 2 family member): IAGP PMID:12198368 | severity, ISO PMID:26173414 | susceptibility, IAGP PMID:1916152; IAGP PMID:3189338
- SPP1 (secreted phosphoprotein 1): EXP from CTD PMID:18703563
- RELA (RELA proto-oncogene, NF-kB subunit): ISO PMID:35338490
- PPARA (peroxisome proliferator activated receptor alpha): severity, ISO PMID:15382117
- GSTM1 (glutathione S-transferase mu 1): IAGP PMID:15932176; IAGP PMID:26937962
- CD27 (CD27 molecule): ISO PMID:16698589
- UCHL5 (ubiquitin C-terminal hydrolase L5): ISO PMID:19609968
- PPARD (peroxisome proliferator activated receptor delta): EXP from CTD PMID:27765815
- CD59 (CD59 molecule (CD59 blood group)): ISO PMID:12483994
- AHR (aryl hydrocarbon receptor): ameliorates, ISO PMID:36871955 | exacerbates, ISO PMID:34454169
- CXCL1 (C-X-C motif chemokine ligand 1): ISO PMID:10498645
- EIF2S1 (eukaryotic translation initiation factor 2 subunit alpha): ISO PMID:21059295
- SOD1 (superoxide dismutase 1): treatment, IMP PMID:11266387
- CAV1 (caveolin 1): treatment, ISO PMID:23764359
- IL1B (interleukin 1 beta): ISO PMID:23009062
- RBP4 (retinol binding protein 4): EXP from CTD PMID:16762690
- CAT (catalase): treatment, ISO PMID:28898587; ISO PMID:8370342
- MMP9 (matrix metallopeptidase 9): ISO PMID:17374579
- MIR223 (microRNA 223): severity, ISO PMID:27679493
- EGFR (epidermal growth factor receptor): ISO PMID:30502657
- TBXAS1 (thromboxane A synthase 1): ISO PMID:9262373
- TERT (telomerase reverse transcriptase): ISO PMID:26725521
- CLDN1 (claudin 1): treatment, ISO PMID:31116255
- NEDD8 (NEDD8 ubiquitin like modifier): IEP PMID:12533840
- HIF1A (hypoxia inducible factor 1 subunit alpha): ISO PMID:17085342
- AGER (advanced glycosylation end-product specific receptor): IEP PMID:36502724
- ACE (angiotensin I converting enzyme): severity, IEP PMID:3028446 | treatment, IMP PMID:28691216
- SLC39A13 (solute carrier family 39 member 13): ISO PMID:25767260
- CXCL6 (C-X-C motif chemokine ligand 6): ISO PMID:10498645
- ATG7 (autophagy related 7): ISO PMID:31090940
- BECN1 (beclin 1): ISO PMID:31090940
- GDNF (glial cell derived neurotrophic factor): IEP PMID:35338490; ISO PMID:35338490
- CA3 (carbonic anhydrase 3): ISO PMID:25684186
- SOD2 (superoxide dismutase 2): treatment, ISO PMID:32236798
- PCNA (proliferating cell nuclear antigen): sexual dimorphism, ISO PMID:12878926
- TLR4 (toll like receptor 4): ISO PMID:16628628
- CYP2E1 (cytochrome P450 family 2 subfamily E member 1): IDA PMID:9927612; IEP PMID:29401608 | treatment, ISO PMID:25592162; ISO PMID:29902864; ISO PMID:30192013
- NQO1 (NAD(P)H quinone dehydrogenase 1): ameliorates, ISO PMID:34082111
- SQSTM1 (sequestosome 1): IEP PMID:31090940; ISO PMID:31090940
- MTOR (mechanistic target of rapamycin kinase): IEP PMID:31090940; ISO PMID:31090940
- ADIPOR2 (adiponectin receptor 2): treatment, ISO PMID:24797033

Further genes annotated to more specific terms (102):
NLRC5, TM6SF2, C1QC, NFKB1, SERPINF1, CCR5, IL18BP, DDR2, PLAU, NR0B2, TJP1, ALB, MIR338, MIR421, KLF5, LDLR, MIR629, SREBF1, IL18, CCL2, CD14, ARRB2, TGFB1, FABP2, CCR2,
DDR1, CRP, MIR17, MBOAT7, UBD, LBP, APP, FKBP5, MIR93, BIRC3, CTSB, ADIPOQ, ICAM1, SLC10A1, COL3A1, CPT1A, IL13, PPARGC1A, CD68, FGF19, AR, SULT1E1, VWF, JAK2, MIR589,
STAT4, FOXO1, NFKBIA, NR1H3, MIR483, GABRG2, TLR9, TG, LEP, ACTG2, CCL5, BCL2, MMP2, MIR3615, LRP1, PEMT, MTHFR, HMGCR, MIR423, ABCB11, REN, NLRP3, PPARGC1B, CNP, SMAD3,
OCLN, TIMP1, SERPINE1, ATG3, STS, MIR484, MIR193B, MPO, CXCL8, CD36, DNMT1, TEAD1, SELL, MIR532, MMP13, SCARB1, COL1A1, ADRA2A, C3, MIR141, MIR885, AGT, NR1D1, CYP7A1, SREBF2,
CCL3, NR1H4

Disease: alcohol-associated liver disease
A liver disease resulting from excessive alcohol intake.
Identifier: DOID:0070658
Synonyms: alcoholic liver disease; alcoholic liver diseases; alcohol-related liver disease
Parent terms: is a liver disease; is a Alcohol-Related Disorders
Child terms with annotated genes: metabolic dysfunction and alcohol associated liver disease (57); alcoholic hepatitis (42); alcoholic liver cirrhosis (54)
